# extracellular matrix assembly

Organism: Pseudomonas aeruginosa PAO1
Source: Gene Ontology annotations
Aspect: biological process
Evidence codes: IBA biological aspect of ancestor

The aggregation, arrangement and bonding together of the extracellular matrix.

Genes annotated directly (1):
- alg8 (glycosyltransferase alg8): involved in, IBA

Identifier: GO:0085029
Parent terms: is a cellular component assembly; is a extracellular matrix organization
